Gene set: lung cancer
Organism: Homo sapiens
Source: Enrichr library OMIM Expanded
Set type: genes associated with a disease
Resource: http://www.omim.org/downloads

Genes (97):
- ADCY1 (adenylate cyclase 1)
- ADCY2 (adenylate cyclase 2)
- ADCY5 (adenylate cyclase 5)
- ADORA2A (adenosine A2a receptor)
- ADRB2 (adrenoceptor beta 2)
- AHR (aryl hydrocarbon receptor)
- AIP (AHR interacting HSP90 co-chaperone)
- AKAP13 (A-kinase anchoring protein 13)
- APC (APC regulator of Wnt signaling pathway)
- ARHGEF4 (Rho guanine nucleotide exchange factor 4)
- ARNT (aryl hydrocarbon receptor nuclear translocator)
- AXIN2 (axin 2)
- BUB1 (BUB1 mitotic checkpoint serine/threonine kinase)
- CASP8 (caspase 8)
- CAV1 (caveolin 1)
- CAV3 (caveolin 3)
- CCND1 (cyclin D1)
- CDK1 (cyclin dependent kinase 1)
- CDX2 (caudal type homeobox 2)
- CEBPA (CCAAT enhancer binding protein alpha)
- CGA (glycoprotein hormones, alpha polypeptide)
- CHRNA3 (cholinergic receptor nicotinic alpha 3 subunit)
- CHRNA5 (cholinergic receptor nicotinic alpha 5 subunit)
- CREB1 (cAMP responsive element binding protein 1)
- CREBBP (CREB binding lysine acetyltransferase)
- CRHR1 (corticotropin releasing hormone receptor 1)
- CSNK2A1 (casein kinase 2 alpha 1)
- CSNK2A2 (casein kinase 2 alpha 2)
- CTBP1 (C-terminal binding protein 1)
- CTNNB1 (catenin beta 1)
- CXCR2 (C-X-C motif chemokine receptor 2)
- CYP2A6 (cytochrome P450 family 2 subfamily A member 6)
- DLEC1 (DLEC1 cilia and flagella associated protein)
- DRD1 (dopamine receptor D1)
- DRD2 (dopamine receptor D2)
- EGFR (epidermal growth factor receptor)
- EP300 (EP300 lysine acetyltransferase)
- ERCC6 (ERCC excision repair 6, chromatin remodeling factor)
- FOS (Fos proto-oncogene, AP-1 transcription factor subunit)
- FUS (FUS DNA/RNA binding protein)
- GIPC1 (GIPC PDZ domain containing family member 1)
- GNAI2 (G protein subunit alpha i2)
- GNAQ (G protein subunit alpha q)
- GNAS (GNAS complex locus)
- GTF2B (general transcription factor IIB)
- HDAC2 (histone deacetylase 2)
- HMGA2 (high mobility group AT-hook 2)
- HNF1A (HNF1 homeobox A)
- HNF1B (HNF1 homeobox B)
- HNF4A (hepatocyte nuclear factor 4 alpha)
- HSP90AA1 (heat shock protein 90 alpha family class A member 1)
- IGF1R (insulin like growth factor 1 receptor)
- INTS6 (integrator complex subunit 6)
- IQGAP1 (IQ motif containing GTPase activating protein 1)
- IRF1 (interferon regulatory factor 1)
- JAK1 (Janus kinase 1)
- JAK2 (Janus kinase 2)
- KPNA2 (karyopherin subunit alpha 2)
- KRAS (KRas proto-oncogene, GTPase)
- LHB (luteinizing hormone subunit beta)
- LHCGR (luteinizing hormone/choriogonadotropin receptor)
- LNCR1 (Lung cancer 1)
- LNCR3 (Lung cancer susceptibility 3)
- LNCR4 (Lung cancer susceptibility 4)
- MAP3K8 (mitogen-activated protein kinase kinase kinase 8)
- MEN1 (menin 1)
- MPO (myeloperoxidase)
- NCOR2 (nuclear receptor corepressor 2)
- NFKB1 (nuclear factor kappa B subunit 1)
- NHERF1 (NHERF family PDZ scaffold protein 1)
- NR2F1 (nuclear receptor subfamily 2 group F member 1)
- OPRD1 (opioid receptor delta 1)
- PIK3CA (phosphatidylinositol-4,5-bisphosphate 3-kinase catalytic subunit alpha)
- PIK3R1 (phosphoinositide-3-kinase regulatory subunit 1)
- PLAG1 (PLAG1 zinc finger)
- POU2F1 (POU class 2 homeobox 1)
- PPARA (peroxisome proliferator activated receptor alpha)
- PPP2CA (protein phosphatase 2 catalytic subunit alpha)
- PPP2R1B (protein phosphatase 2 scaffold subunit Abeta)
- PRKACA (protein kinase cAMP-activated catalytic subunit alpha)
- PTGIR (prostaglandin I2 receptor)
- PTK2 (protein tyrosine kinase 2)
- PTPN13 (protein tyrosine phosphatase non-receptor type 13)
- PTPRK (protein tyrosine phosphatase receptor type K)
- PTPRU (protein tyrosine phosphatase receptor type U)
- RASSF1 (Ras association domain family member 1)
- RELA (RELA proto-oncogene, NF-kB subunit)
- RGS18 (regulator of G protein signaling 18)
- SLC67A1 (solute carrier family 67 member 1)
- SMAD1 (SMAD family member 1)
- STAT3 (signal transducer and activator of transcription 3)
- TFAP2A (transcription factor AP-2 alpha)
- THRA (thyroid hormone receptor alpha)
- TSG11 (Tumor suppressor gene on chromosome 11)
- TSHB (thyroid stimulating hormone subunit beta)
- TSHR (thyroid stimulating hormone receptor)
- VIPR1 (vasoactive intestinal peptide receptor 1)
